Organism: Ovis aries
Source: singleCellBase
Tissue: Testicle

Markers, PMID 33197070 (4):
MGP, IGFBP6, APOE, IGF2

Cell type: Germ cells, Testicle
Subtypes: Leydig cells
Papers: Characterization of sheep spermatogenesis through single-cell RNA sequencing
